Set: OC-314
Species: Homo sapiens
Database: Harmonizome dataset COSMIC Cell Line Gene Mutation Profiles
Description: disease: cystoadenocarcinoma, low differentiated, papillary serous; G2/3 FIGO stage III c (Cell Line Ontology, CLO_0008231)
Set type: cell line
Association: gene-cell line associations by mutation of gene in cell line
Measurement: gene mutation by data aggregation

Genes (2995):
A2M, A4GALT, AADAT, AARSD1, AASS, ABCA10, ABCA12, ABCA3, ABCB1, ABCB10, ABCB5, ABCB8, ABCC1, ABCC10, ABCC11, ABCC2, ABCC3, ABCC4, ABCC8, ABCC9, ABCF2, ABCF3, ABCG2, ABHD14A, ABHD4,
ABI3BP, ABL2, ABLIM3, ABTB1, ACAA1, ACACA, ACADSB, ACE, ACLY, ACOD1, ACOT12, ACOX1, ACP2, ACP3, ACP4, ACRBP, ACSL6, ACSM2A, ACTB, ACTG2, ACTL6A, ACTR1B, ACTRT1, ACVRL1, ACY1,
ADAM15, ADAM2, ADAM23, ADAM32, ADAMTS1, ADAMTS10, ADAMTS12, ADAMTS13, ADAMTS15, ADAMTS16, ADAMTS18, ADAMTS19, ADAMTS2, ADAMTS9, ADAMTSL4, ADAP1, ADAR, ADARB1, ADARB2, ADCY5, ADCY9, ADD1, ADGB, ADGRA1, ADGRA2,
ADGRB2, ADGRE1, ADGRE5, ADGRG4, ADGRG7, ADGRV1, ADIPOR2, ADRB1, AEBP1, AFG2A, AGAP2, AGBL1, AGBL5, AGGF1, AGK, AGPAT2, AGPS, AHCTF1, AHDC1, AHI1, AHNAK2, AHSG, AIM2, AK7, AKAP9,
AKNAD1, AKR7L, ALB, ALDH5A1, ALDOC, ALG11, ALG2, ALK, ALKBH5, ALOX12, ALPG, ALPK1, ALPK2, AMER1, AMMECR1L, AMOTL1, AMPH, AMY2B, AMZ1, ANGPTL1, ANGPTL7, ANK2, ANK3, ANKHD1, ANKHD1-EIF4EBP3,
ANKIB1, ANKRD11, ANKRD16, ANKRD20A4P, ANKRD31, ANKRD34A, ANKRD36, ANKRD52, ANKRD53, ANKRD7, ANKS3, ANLN, ANO2, ANO9, ANOS1, ANPEP, ANTKMT, ANXA5, ANXA9, AP1M2, AP2A2, AP2M1, AP5Z1, APBB1IP, APBB3,
APCDD1, API5, APLP1, APMAP, APOA4, APOB, APOBEC3D, APOBEC3F, APP, AQP3, AR, ARAP1, ARAP2, ARAP3, ARFGEF2, ARFGEF3, ARHGAP19, ARHGAP20, ARHGAP29, ARHGAP30, ARHGAP33, ARHGAP35, ARHGAP4, ARHGAP5, ARHGAP8,
ARHGEF10L, ARHGEF11, ARHGEF12, ARHGEF18, ARHGEF2, ARHGEF33, ARHGEF40, ARID1A, ARID4A, ARID5B, ARIH2, ARL11, ARL16, ARL5A, ARMC3, ARMC5, ARMCX5, ARRDC1, ARSB, ARSI, ARSJ, ASB16, ASB4, ASCL3, ASNS,
ASPH, ASPHD2, ASPM, ASPNAT, ASPSCR1, ASTL, ASTN2, ASXL3, ATCAY, ATF7, ATF7IP, ATG13, ATG2A, ATG4A, ATG9A, ATG9B, ATM, ATOH1, ATP10B, ATP11A, ATP13A1, ATP13A5, ATP1A1, ATP1A2, ATP1A4,
ATP1B3, ATP2B1, ATP2B3, ATP5PB, ATP6V0D1, ATP6V0E2, ATP7A, ATPSCKMT, ATRX, AVPR1A, AVPR1B, AXIN2, AXL, AZIN1, B2M, B3GALT4, B3GAT3, B3GLCT, B3GNT4, B3GNT5, B3GNT6, B4GALNT1, B4GALNT3, B4GALNT4, B4GALT5,
BACE2, BAK1, BARD1, BATF2, BAZ2B, BBS1, BBS7, BBX, BCAS3, BCAS4, BCL11A, BCL11B, BCL6, BCL7C, BCL9, BCL9L, BCLAF1, BCORL1, BDH1, BEND6, BEX1, BFAR, BGN, BHMT, BICC1,
BICRAL, BIRC6, BLTP3A, BMAL1, BMP1, BMS1, BNC2, BOD1L1, BPTF, BRAF, BRCA2, BRD1, BRD9, BRF1, BRINP2, BRINP3, BRS3, BRSK2, BRWD1, BRWD3, BSN, BTBD7, BTBD8, BTK, BTN2A2,
BTN3A1, BTNL9, C1QB, C1QTNF3, C1QTNF9, C1QTNF9B, C1R, C2CD2, C2CD2L, C2CD3, C2CD5, C3, C4BPA, C5, C6, C8B, CA5A, CA5BP1, CABIN1, CABLES1, CABYR, CACHD1, CACNA1B, CACNA1C, CACNA1D,
CACNA1E, CACNA1F, CACNA1G, CACNA1H, CACNA1I, CACNA2D4, CACNG3, CACYBP, CAD, CADPS, CALB1, CALB2, CALHM4, CALN1, CAMK1, CAMSAP3, CAPN11, CAPN12, CAPN14, CAPN3, CAPN6, CAPNS2, CAPRIN2, CAPSL, CARF,
CARM1, CARS2, CASP8, CASP8AP2, CASP9, CASQ2, CASTOR1, CASZ1, CATSPER3, CATSPER4, CATSPERD, CATSPERG, CBLL1, CBX2, CBX6, CBX7, CBX8, CCDC120, CCDC134, CCDC138, CCDC144A, CCDC144BP, CCDC150, CCDC27, CCDC3,
CCDC34, CCDC70, CCDC74B, CCDC88B, CCDC91, CCHCR1, CCL23, CCL26, CCM2, CCNB3, CCNG1, CCT6A, CCT7, CD101, CD109, CD163L1, CD164, CD19, CD248, CD274, CD46, CD5, CD79A, CD84, CD96,
CDC14A, CDC20, CDC25B, CDC40, CDC42BPA, CDC5L, CDCA7, CDH11, CDH2, CDH24, CDH3, CDHR1, CDHR2, CDHR5, CDK11B, CDK19, CDK2, CDK5RAP2, CDON, CDR2, CDX2, CEACAM18, CEACAM19, CEACAM21, CEACAM7,
CEBPG, CECR2, CEL, CELA2B, CELF2, CELF3, CELF4, CELF5, CELSR1, CELSR2, CELSR3, CEMIP, CEMIP2, CENPC, CENPF, CENPT, CENPU, CEP170B, CEP290, CEP350, CEP72, CEP89, CEP97, CEPT1, CERS1,
CERS3, CES1, CES2, CES5A, CFAP100, CFAP44, CFAP46, CFAP65, CFAP74, CFHR4, CFHR5, CFTR, CGN, CHAF1A, CHAMP1, CHAT, CHCHD5, CHD5, CHD8, CHERP, CHFR, CHGB, CHL1, CHMP1A, CHMP7,
CHPF2, CHRND, CHST15, CHSY3, CHTF18, CIAO2A, CIC, CILP2, CIMAP1A, CIRBP, CIZ1, CKAP2L, CKAP5, CLASP1, CLASRP, CLCA1, CLCC1, CLCN2, CLCN6, CLCN7, CLCNKA, CLCNKB, CLDN15, CLDN17, CLDN20,
CLDN6, CLEC4M, CLIP2, CLIP3, CLMN, CLMP, CLN6, CLNK, CLP1, CLSTN2, CLSTN3, CLTB, CLTC, CLU, CLUH, CMTR1, CMYA5, CNGB1, CNOT1, CNOT2, CNTFR, CNTN2, CNTN5, CNTNAP2, COA7,
COBL, COG5, COG8, COL11A1, COL12A1, COL14A1, COL15A1, COL16A1, COL18A1, COL1A1, COL1A2, COL22A1, COL24A1, COL25A1, COL2A1, COL4A1, COL4A2, COL4A6, COL5A1, COL5A2, COL6A1, COL6A2, COL6A3, COL7A1, COL9A1,
COL9A2, COLGALT1, COP1, COPA, COPS6, COPS9, CORIN, COX11, CP, CPB1, CPEB2, CPN1, CPNE1, CPNE8, CPSF7, CPT1A, CPT1B, CPXM1, CR1, CRACD, CRB1, CRBN, CREBBP, CROCC, CRTAC1,
CRYBG3, CRYZL1, CSAD, CSF2, CSF2RB, CSMD1, CSMD2, CSNK1D, CSNK1E, CSPG5, CST3, CSTF3, CTBP1, CTBP2, CTDP1, CTNNA2, CTNND1, CTRC, CTTNBP2, CTU2, CUBN, CUX1, CUX2, CWC22, CWF19L2,
CX3CL1, CYP27A1, CYP2S1, CYP39A1, CYP4B1, CYP4F12, CYP4F3, CYP4V2, CYTH4, DAAM2, DAB2IP, DACT2, DALRD3, DAPK1, DAPK2, DAPP1, DAZAP1, DBF4B, DBH, DBN1, DCAF1, DCAF4, DCAF6, DCAF8, DCHS2,
DCK, DCLK1, DCLRE1B, DCP1B, DCP2, DCSTAMP, DDHD1, DDI1, DDI2, DDN, DDRGK1, DDT, DDX11, DDX12P, DDX18, DDX31, DDX3X, DDX47, DDX53, DEF8, DEFB113, DEFB121, DEGS1, DELE1, DENND4C,
DEPDC1, DEPDC5, DGAT2L7P, DGKD, DGKZ, DHDH, DHRS13, DHRS4, DHX15, DHX16, DHX29, DHX30, DHX57, DHX8, DIP2A, DIP2C, DIRAS1, DLAT, DLEC1, DLG5, DLGAP1, DLGAP2, DLGAP4, DLX1, DMAP1,
DMBT1, DMPK, DMRTC2, DMTF1, DMWD, DMXL1, DNAAF10, DNAAF5, DNAH1, DNAH10, DNAH11, DNAH14, DNAH17, DNAH2, DNAH3, DNAH5, DNAH7, DNAH8, DNAH9, DNAI3, DNAJC11, DNAJC13, DNAJC21, DNAL4, DNASE1L1,
DNASE1L2, DNER, DNM1L, DNM2, DNMBP, DNMT1, DNPEP, DOCK10, DOCK3, DOCK5, DOCK6, DOCK8, DOK4, DOK6, DOLK, DOP1B, DPP6, DPP7, DPP8, DPP9, DPYSL2, DRC7, DRG2, DROSHA, DRP2,
DSCAM, DSCAML1, DSCR4, DTWD1, DUOX1, DUS1L, DUSP16, DUSP9, DXO, DYNC1H1, DYRK2, DYSF, DZIP3, EAF2, ECE2, ECHS1, ECPAS, EDEM1, EDEM2, EEA1, EEF1A2, EEF2, EEFSEC, EFCAB5, EFCAB7,
EGFL8, EGFLAM, EHMT2, EIF2B4, EIF2S1, EIF2S3, EIF3A, EIF4A1, EIF4A2, EIF4G3, EIF5, EIPR1, ELAC2, ELAVL3, ELF4, ELMO2, ELMOD1, ELOA3P, ELOF1, EMC1, EMILIN3, EML1, EML2, EML4, EML5,
EML6, ENAM, ENDOU, ENG, ENPP4, ENTPD1, ENTPD8, EP300, EPB41L1, EPG5, EPHA1, EPHA6, EPHA8, EPHB1, EPHB2, EPHB4, EPHX3, EPN1, EPS15, EPS8, EPS8L2, ERAP1, ERBB2, ERBB3, ERC2,
ERCC3, ERCC4, ERCC5, ERCC6, ERCC6L, ERI2, ERN1, ESAM, ESF1, ESPL1, ESR1, ESX1, ETS1, ETV4, EVC2, EVPL, EXO1, EXO5, EXOC3L1, EXOC5, EXOC8, EXTL1, EXTL3, EYS, F12,
F13A1, F13B, F2RL2, F3, F8, FAABTP, FAAH, FAF2, FAH, FAM114A1, FAM120A, FAM120AOS, FAM135A, FAM135B, FAM13A, FAM178B, FAM181A, FAM181B, FAM187A, FAM20B, FAM20C, FAM227A, FAM47C, FAM50A, FAN1,
FANCA, FANCG, FARP1, FASN, FAT3, FAT4, FBH1, FBLN1, FBN1, FBN2, FBN3, FBRS, FBXL4, FBXL7, FBXO38, FBXO47, FBXW7, FBXW9, FCAMR, FCGBP, FCHO1, FCRL1, FEM1B, FERD3L, FERMT1,
FES, FGA, FGF10, FGF12, FGFR4, FHAD1, FHIP1B, FHIP2A, FHOD1, FIG4, FIGN, FITM2, FKBP10, FKBP5, FKBP8, FLCN, FLG, FLJ34521, FLNA, FLT1, FLT3, FLT4, FMN2, FMNL2, FMO6P,
FN1, FOLH1, FOXK1, FOXK2, FOXL2, FOXN3, FOXQ1, FPGT, FREM1, FREM2, FRG2, FRG2B, FRMD3, FRMD4A, FRMD4B, FRMD7, FRMD8, FRMPD4, FRS3, FRZB, FTH1P19, FTMT, FTSJ3, FURIN, FUT1,
FUT3, FUT5, FUT8, FXN, FXYD3, FYCO1, FZD1, FZD6, FZD8, FZR1, G3BP1, G6PC2, GAA, GAB2, GABARAP, GABRB1, GABRB2, GABRB3, GABRG1, GALNT10, GALNT16, GALNT8, GALNT9, GALP, GAPVD1,
GAREM1, GARS1, GAS6, GATA2, GBA2, GBE1, GBF1, GBP3, GBP6, GBP7, GCDH, GCN1, GCNT2, GCSAM, GDI2, GEMIN7, GET3, GFOD2, GFPT2, GFUS, GGA1, GGT1, GGT5, GH1, GHR,
GIT1, GJA1, GJB1, GLA, GLB1L2, GLI2, GLI3, GLIS2, GLS2, GLYATL1, GLYCTK, GMDS, GMEB1, GMPPA, GMPPB, GNA12, GNAO1, GNAS, GNB1, GNL3L, GOLGA3, GOLGA6C, GOLGA7B, GOLIM4, GOLPH3L,
GON4L, GORASP1, GOT1, GPAT2, GPAT3, GPATCH1, GPATCH2L, GPATCH8, GPC2, GPC4, GPD1, GPHN, GPHRA, GPI, GPLD1, GPNMB, GPR12, GPR146, GPR155, GPR161, GPR173, GPR32, GPR45, GPR63, GPR84,
GPS1, GRAMD1A, GRB10, GREB1, GRIA1, GRIA2, GRIK1, GRIK3, GRIK4, GRIN2A, GRIN2B, GRIN2D, GRINA, GRM2, GRM4, GRM5, GRM6, GRM7, GSDMD, GSE1, GSTK1, GTF2E1, GTF2H1, GTF3C1, GTF3C4,
GUCY1A2, GUCY1B1, H1-1, H1-4, H2AC16, H2BC26, H2BC5, H2BC6, H2BC7, H2BW1, H4C2, H4C8, HAL, HARS2, HAT1, HAVCR2, HBS1L, HDAC5, HDAC6, HDAC9, HDLBP, HDX, HEATR1, HECTD1, HECTD3,
HECW1, HECW2, HELB, HELZ2, HEPACAM, HEPN1, HERC3, HERPUD2, HHIPL2, HHLA2, HIBCH, HIF1A, HIGD2A, HIPK3, HIRA, HIVEP1, HIVEP2, HIVEP3, HJURP, HK1, HLA-B, HLA-DPA1, HLA-E, HMCN1, HMGN1,
HMGXB3, HMGXB4, HMOX2, HNF1A, HNRNPA1L2, HNRNPC, HNRNPH1, HNRNPM, HOOK2, HORMAD2, HOXA11, HOXA2, HOXA4, HOXA9, HOXB5, HOXB7, HOXC10, HOXD10, HPCA, HPD, HPS5, HPSE2, HRCT1, HRG, HRNR,
HSD17B14, HSF4, HSF5, HSPA12A, HSPA8, HSPA9, HSPBAP1, HTATSF1, HTR1D, HTR5A, HTT, HUS1B, HUWE1, HYCC1, HYDIN, HYLS1, ICA1, ICAM1, ICAM3, ICAM5, IDE, IDS, IFFO1, IFNAR1, IFNAR2,
IFNLR1, IFRD1, IFT122, IFT172, IFT70A, IFT70B, IGDCC4, IGF2R, IGFBP1, IGFBP5, IGFN1, IGHMBP2, IGSF11, IGSF21, IGSF8, IKZF1, IKZF2, IKZF5, IL13RA1, IL13RA2, IL17A, IL17RB, IL17RE, IL19, IL1A,
IL6ST, IL7R, ILKAP, IMP3, IMPA1, INF2, ING2, INHBA, INPP4A, INPP5A, INPP5F, INPP5J, INPPL1, INSC, INTS7, INTS9, INVS, IP6K3, IPO5, IPO7, IPO8, IQCE, IQGAP1, IQGAP2, IQGAP3,
IQSEC1, IQUB, IRF4, IRGC, IRS1, IRS4, ISCA1, ISL1, ISL2, ISY1, ISYNA1, ITFG1, ITGA10, ITGA2B, ITGA3, ITGA4, ITGA8, ITGB1, ITGB4, ITGB5, ITIH2, ITIH4, ITIH5, ITIH6, ITM2C,
ITPKC, ITPR1, ITPR2, ITPR3, ITPRID2, ITSN2, JADE1, JAG1, JAG2, JAK1, JAKMIP1, JAKMIP3, JARID2, JKAMP, JMJD1C, JMJD8, JPH4, JRKL, KALRN, KARS1, KAT2A, KAT2B, KAT6B, KAT8, KATNA1,
KATNAL2, KATNIP, KAZALD1, KAZN, KBTBD3, KBTBD4, KCNA3, KCNA6, KCNAB1, KCNC4, KCNG1, KCNG2, KCNH2, KCNH3, KCNH6, KCNH7, KCNJ11, KCNJ12, KCNJ3, KCNJ5, KCNJ6, KCNK10, KCNK15, KCNK6, KCNK9,
KCNMA1, KCNMB4, KCNQ3, KCNQ4, KCNQ5, KCNT1, KCNU1, KCTD20, KCTD9P2, KDM2B, KDM3A, KDM3B, KDM4B, KDM4D, KDM5A, KDM5C, KIAA1210, KIAA1217, KIAA1549, KIAA1671, KIF11, KIF13B, KIF17, KIF1B, KIF1C,
KIF20A, KIF20B, KIF21A, KIF21B, KIF22, KIF23, KIF26A, KIF2A, KIF3B, KIF3C, KIF4A, KIF4B, KIF5A, KIF5B, KIF5C, KIF7, KIF9, KIFBP, KIFC1, KIFC2, KIFC3, KLC1, KLC4, KLF14, KLF17,
KLHDC2, KLHDC3, KLHDC7A, KLHDC7B, KLHDC8A, KLHDC8B, KLHL1, KLHL2, KLHL23, KLHL24, KLHL29, KLHL30, KLHL32, KLHL36, KLHL40, KLHL5, KLHL8, KLK4, KLRG2, KMO, KMT2A, KMT2C, KMT2D, KMT2E, KMT5C,
KNDC1, KNG1, KPNA2, KRABD3, KRT10-AS1, KRT17, KRT18, KRT25, KRT32, KRT6A, KRT6B, KRT83, KRTAP10-10, KRTAP13-3, KRTAP3-2, KSR1, KSR2, KYNU, L1CAM, L3MBTL1, LAMA1, LAMA3, LAMB1, LAMB3, LAMC1,
LAMC3, LARP1, LBP, LCOR, LCT, LCTL, LDLRAP1, LENG8, LEPR, LGALS9, LGR6, LHFPL4, LHX4, LIAS, LILRB2, LIMCH1, LIN54, LIPT2, LIX1, LIX1L, LMO1, LMO7, LMOD2, LMTK1, LMTK3,
LMX1B, LNX2, LOXHD1, LOXL2, LPA, LPAR5, LPCAT1, LPIN3, LRCH1, LRCH3, LRFN1, LRGUK, LRIG3, LRIT2, LRP1, LRP10, LRP1B, LRP2, LRPPRC, LRRC14, LRRC15, LRRC19, LRRC28, LRRC37A, LRRC37A2,
LRRC37A3, LRRC37B, LRRC4, LRRC40, LRRC43, LRRC57, LRRC7, LRRC8A, LRRC8C, LRRIQ1, LRRK2, LRRN4, LSS, LTBP2, LTBP4, LTF, LTN1, LUC7L2, LUC7L3, LXN, LY6G5B, LY75, LYST, LZIC, LZTS1,
MAB21L3, MACF1, MAD2L1BP, MAEA, MAG, MAGEC3, MAGI1, MAGI2, MAMDC4, MAML3, MAMSTR, MAN1A1, MANSC1, MAP10, MAP2K2, MAP2K7, MAP3K1, MAP3K13, MAP3K6, MAP4, MAP4K4, MAP6, MAP7D2, MAPK7, MAPK8,
MAPKAPK3, MAPKAPK5, MARCHF10, MARCHF6, MARCHF7, MARK3, MARS1, MARS2, MARVELD2, MAST4, MB21D2, MBD1, MBD2, MBNL2, MBOAT7, MBTD1, MC1R, MC5R, MCF2L, MCF2L2, MCM2, MCM3AP, MCOLN2, MCPH1, MDC1,
MDFIC, MDH1B, MDN1, MED12, MED12L, MED13, MED17, MED8, MEF2D, MEGF6, MEI1, MEIS2, MEPCE, MEST, METAP1D, METTL3, MFF, MFGE8, MFN2, MFNG, MFSD2B, MGA, MGAT2, MGAT4C, MICAL3,
MICALL2, MICU1, MIDN, MIEF2, MIER2, MINDY2, MINDY3, MKI67, MKLN1, MKNK2, MLKL, MLLT1, MLLT6, MME, MMP12, MMP15, MMP20, MMP24, MMP27, MMP9, MMRN2, MMS19, MNMIP1, MOB3C, MORN1,
MOS, MPO, MPST, MRAS, MRPL28, MRPL38, MRPL43, MRPL44, MRTO4, MS4A1, MSH2, MSH4, MSL3, MST1, MTA2, MTAP, MTBP, MTCL2, MTF2, MTG1, MTHFD1, MTMR3, MTMR7, MTNR1B, MTSS2,
MUC12, MUC13, MUC16, MUC19, MUC4, MUC5AC, MUC5B, MUTYH, MVB12A, MX2, MXRA5, MXRA7, MYBL2, MYBPC2, MYBPC3, MYCBP2, MYCBPAP, MYCL, MYCN, MYEOV, MYH10, MYH11, MYH15, MYH6, MYH7,
MYH7B, MYH8, MYL12B, MYL4, MYLK2, MYO10, MYO15A, MYO16, MYO19, MYO1C, MYO1E, MYO5A, MYO5B, MYO7A, MYO7B, MYO9A, MYO9B, MYOM2, MYOM3, MYORG, MYRIP, N4BP2, NAALADL1, NACC1, NAE1,
NASP, NAT10, NAV1, NAV2, NBEAL2, NBPF14, NBPF6, NBPF9, NCAN, NCAPD3, NCF1, NCKAP5L, NCOA7, NCOR1, NCOR2, NCR3LG1, NDE1, NDN, NDUFB10, NDUFB8, NEB, NECAP2, NECTIN3, NEIL2, NEK7,
NELFA, NELFCD, NEU2, NEURL4, NEUROD1, NEUROD6, NEUROG1, NEUROG2, NEXN, NF1, NFIC, NFKB1, NFKBIL1, NFRKB, NID1, NIN, NIPSNAP1, NKAP, NLRP12, NLRP13, NLRP3, NLRP4, NLRP7, NMRAL1, NOD2,
NOG, NOL4, NOL7, NOL8, NOL9, NOMO1, NOTCH2, NOTCH3, NOX5, NOXA1, NOXRED1, NPC1, NPC1L1, NPHP4, NPL, NPPB, NPTXR, NPVF, NR0B1, NR1H4, NR1I2, NR2C2, NR3C2, NRBF2, NRG1,
NRG3, NRN1, NRP2, NRXN1, NSD2, NT5C1A, NT5DC1, NTMT2, NTS, NUDT11, NUDT19, NUDT7, NUP160, NUP205, NUP210, NUP37, NUP43, NUP54, NUP85, NUP93, NVL, NXNL1, NYAP2, OBSCN, OBSL1,
OCEL1, ODF2, OGDH, OGFR, OLAH, OOEP, OPCML, OR10A4, OR10G7, OR10G8, OR10H5, OR11H6, OR13C2, OR13C5, OR1M1, OR2A4, OR2AE1, OR2AJ1, OR2B11, OR2F2, OR2J2, OR4C15, OR4C3, OR52R1, OR5D18,
OR5I1, OR5K2, OR5M3, OR5M9, OR5P3, OR5T3, OR5V1, OR6X1, OR7A17, OR7C1, OR7C2, OR8B2, OR8D2, OR8J3, ORAI1, ORC1, ORC2, ORC4, OSBPL5, OSBPL7, OSBPL8, OSM, OSR1, OTOF, OTOG,
OTOGL, OTOP3, OTUD4P1, OTUD5, OVCH1, OXGR1, P3H3, PABIR2, PABPC1L, PADI1, PADI3, PALM2AKAP2, PAPPA2, PAQR7, PARD3, PARP15, PARP2, PARP9, PASD1, PASK, PATL1, PAX2, PAX4, PAXIP1, PBRM1,
PBX3, PBXIP1, PC, PCBP4, PCCA, PCDH10, PCDH12, PCDH15, PCDH19, PCDH7, PCDH8, PCDHA1, PCDHA11, PCDHA12, PCDHA13, PCDHA2, PCDHA3, PCDHA7, PCDHA8, PCDHAC2, PCDHB12, PCDHB13, PCDHB14, PCDHB5, PCDHB7,
PCDHB8, PCDHG@, PCDHGA10, PCDHGA12, PCDHGA2, PCDHGA3, PCDHGA4, PCDHGA6, PCDHGA7, PCDHGA9, PCDHGB3, PCDHGB6, PCDHGB7, PCDHGC4, PCED1A, PCF11, PCK1, PCLO, PCMTD1, PCNX1, PCNX2, PCSK5, PDCD11, PDCD6IP, PDE10A,
PDE11A, PDE1C, PDE4C, PDE4DIP, PDE9A, PDGFD, PDP1, PDS5B, PDXDC1, PDXK, PDZD2, PDZD8, PDZRN4, PEPD, PER2, PERP, PEX5, PGAP6, PGLYRP2, PHACTR1, PHC1P1, PHF14, PHF3, PHF6, PHKA2,
PHKG1, PHLPP1, PHOX2B, PHTF1, PHTF2, PHYH, PI4KA, PICALM, PIF1, PIK3AP1, PIK3C2A, PIK3C2B, PIK3CA, PIK3CG, PIK3R3, PIP4P2, PITPNM1, PITPNM3, PITRM1, PIWIL3, PIWIL4, PKD1, PKD1L2, PKD2, PKHD1,
PKN3, PKP2, PKP3, PLA2G3, PLA2G4D, PLAA, PLAC9, PLCB1, PLCB2, PLCB3, PLCD1, PLCD3, PLCH2, PLCZ1, PLD1, PLD2, PLEC, PLEK2, PLEKHA1, PLEKHA2, PLEKHA5, PLEKHA7, PLEKHD1, PLEKHF2, PLEKHG2,
PLEKHG3, PLEKHG6, PLEKHM1, PLOD1, PLOD2, PLPBP, PLPPR1, PLSCR2, PLSCR4, PLTP, PLVAP, PLXNA1, PLXNA2, PLXNA3, PLXNA4, PLXNB1, PLXNB2, PLXNB3, PLXNC1, PLXND1, PM20D1, PM20D2, PMM1, PMPCB, PMS1,
PNKP, PNMT, PNPLA2, PNPLA6, PNPLA8, POLA1, POLK, POLQ, POLR1C, POLR2A, POLR3A, POM121, POM121L3P, POMT1, POMT2, POR, PORCN, POU6F1, PPA2, PPFIA1, PPIL4, PPL, PPM1E, PPM1M, PPME1,
PPP1R10, PPP1R12B, PPP1R13B, PPP1R16A, PPP1R16B, PPP1R18, PPP1R27, PPP1R3A, PPP1R3G, PPP2R2B, PPP2R2D, PPP2R5E, PPP3CA, PPP4R3B, PPP5C, PPP6R1, PPP6R3, PPRC1, PPTC7, PRAMEF10, PRAMEF4, PRDM10, PRDM14, PRDM16, PRDM2,
PRDM4, PRELID1, PRELP, PREX2, PRG2, PRG4, PRICKLE2, PRKCG, PRKDC, PRKG1, PRLR, PROM2, PROZ, PRPF39, PRPF40A, PRPF8, PRR14L, PRR23B, PRR5-ARHGAP8, PRRC2A, PRRC2B, PRRC2C, PRSS2, PRSS22, PRSS36,
PRX, PSD4, PSG1, PSIP1, PSMC4, PSMD1, PSMD13, PSMG1, PSPC1, PSRC1, PTBP2, PTCH1, PTCHD1, PTGER3, PTGES3L, PTGES3L-AARSD1, PTGFRN, PTGIS, PTGS1, PTH, PTPN11, PTPN12, PTPN13, PTPN14, PTPN21,
PTPN23, PTPN5, PTPRB, PTPRD, PTPRE, PTPRF, PTPRG, PTPRN2, PTPRO, PTPRS, PTPRT, PTPRU, PTPRZ1, PWWP2A, PXDN, PYGB, PYGO2, PYM1, QSER1, QTRT1, R3HDM2, RAB11FIP4, RAB1A, RAB3C, RAB40A,
RAB40C, RAB41, RAB9A, RABGAP1L, RABGEF1, RAD17, RAD51AP1, RAI2, RALGAPA1, RALGAPA2, RANBP6, RAPGEF1, RAPGEF3, RAPGEF4, RARRES1, RASA1, RASA3, RASGEF1A, RASGRF2, RASL10B, RAVER1, RAVER2, RB1, RBL1, RBL2,
RBM10, RBM14, RBM15, RBM17, RBM26, RBM34, RBM4, RBMX, RBMX2, RBMXL2, RBP3, RBSN, RC3H1, RCBTB2, RELCH, RELN, REM1, REN, RENBP, RFPL4B, RFX2, RFX5, RFX6, RFXANK, RGL2,
RGL3, RGPD3, RGS6, RGS8, RHBDL1, RHOBTB1, RHOD, RIBC2, RICTOR, RILP, RIN1, RIN3, RIPK2, RIPK3, RIPK4, RIPOR1, RLF, RMND1, RNASEH2B, RND2, RNF10, RNF125, RNF130, RNF151, RNF175,
RNF217, RNF24, RNF31, RNF34, RNFT1, RNPEPL1, RO60, ROBO2, ROCK2, ROPN1B, RORC, RP1L1, RPA1, RPA4, RPGRIP1, RPGRIP1L, RPL22, RPP40, RPS14, RPS2, RPS5, RPS6KA1, RPS6KA3, RRAS, RRBP1,
RREB1, RSBN1L, RSF1, RSPH6A, RSPO2, RSPO4, RTBDN, RTN1, RTN2, RTN4, RUBCNL, RUFY4, RUNX2, RUSC2, RXFP3, RXRG, RYR1, RYR2, S1PR5, SACK1B, SACK1E, SACK1H, SACS, SAFB2, SAG,
SALL4, SAMD11, SAMD15, SAMSN1, SARDH, SART3, SASH3, SASS6, SATB1, SATB2, SBDS, SBF1, SBNO2, SCAF1, SCAMP3, SCAP, SCARF1, SCG3, SCGB2A1, SCGB2B2, SCN11A, SCN1A, SCN4A, SCN7A, SCN8A,
SCNN1B, SCNN1G, SCRIB, SCUBE1, SDC2, SDHAF3, SDHB, SDK1, SDK2, SDR39U1, SEC22A, SEC61B, SECISBP2, SELE, SELENOF, SELENON, SELP, SEMA3B, SEMA3C, SEMA4A, SEMA4G, SEMA6D, SENP5, SEPHS1, SEPHS2,
SEPTIN2, SERINC4, SERPINA12, SERPINA2, SERPINB6, SERPINB9, SERPINF2, SERTAD1, SERTAD2, SERTAD3, SETBP1, SETD2, SETD4, SETD6, SETDB2, SETMAR, SETX, SF3B3, SFMBT1, SFPQ, SFTPA2, SGMS2, SGO2, SGPL1, SGSM1,
SH3BGRL3, SH3BP2, SH3BP4, SH3D19, SH3KBP1, SH3RF1, SH3TC2, SHANK1, SHANK2-AS3, SHC1, SHC4, SHISA6, SHISA9, SHMT2, SHPRH, SHROOM4, SI, SIGLEC10, SIGLEC12, SIGLEC14, SIK2, SIPA1, SIPA1L2, SIRT3, SIX3,
SKI, SKIC3, SKP2, SLC10A3, SLC10A4, SLC10A7, SLC11A1, SLC12A2, SLC12A5, SLC12A9, SLC15A1, SLC16A11, SLC16A4, SLC16A7, SLC16A9, SLC18A2, SLC18A3, SLC19A3, SLC1A2, SLC22A14, SLC22A16, SLC22A17, SLC22A20P, SLC22A23, SLC22A24,
SLC22A4, SLC22A6, SLC22A9, SLC24A1, SLC25A12, SLC25A13, SLC25A23, SLC25A25, SLC25A35, SLC25A39, SLC25A41, SLC25A46, SLC27A4, SLC27A5, SLC29A3, SLC2A14, SLC2A3, SLC30A2, SLC30A3, SLC30A9, SLC35B3, SLC35F2, SLC35F3, SLC37A1, SLC39A2,
SLC39A5, SLC39A6, SLC43A1, SLC44A3, SLC47A1, SLC4A1, SLC4A1AP, SLC4A2, SLC4A8, SLC5A1, SLC5A12, SLC5A2, SLC5A4, SLC66A3, SLC67A2, SLC6A11, SLC6A13, SLC6A17, SLC6A2, SLC6A4, SLC7A11, SLC7A4, SLC7A7, SLC8A3, SLC9A1,
SLC9A3, SLC9C2, SLCO4A1, SLCO4C1, SLFN12, SLIT1, SLIT2, SLK, SLTM, SMARCA1, SMARCA4, SMARCC2, SMC2, SMC4, SMC5, SMG6, SMG7, SMS, SMTN, SNAP91, SNCA, SNRK, SNRNP25, SNRPC, SNTB1,
SNTG1, SNW1, SNX11, SNX14, SNX32, SNX4, SNX5, SON, SORBS1, SORL1, SOST, SOX17, SOX5, SOX7, SP140, SP140L, SP4, SP7, SPACA1, SPAG17, SPAG9, SPAM1, SPANXN1, SPATA18, SPATA19,
SPATA2, SPATA31D1, SPATA31D4, SPATS2, SPDYE3, SPEG, SPEN, SPG11, SPHKAP, SPINK9, SPOCD1, SPPL2C, SPRR2A, SPRY1, SPTB, SPTBN1, SPTBN2, SPTBN4, SPTLC3, SQSTM1, SRCAP, SRCIN1, SREK1, SRGN, SRRM2,
SSB, SSC5D, SSH3, SSTR1, SSTR4, SSUH2, SSX2IP, ST20, ST6GAL2, STAB1, STAB2, STAG1, STAG2, STAM, STAMBP, STAT5B, STIM2, STK10, STK24, STK25, STK31, STK36, STON1, STON1-GTF2A1L, STRADA,
STRADB, STRBP, STRC, STRIP1, STRIP2, STX11, STX17, STXBP2, STXBP5, STYXL2, SUCLG2, SUGP2, SULT1A2, SULT1B1, SUMO4, SUN2, SUOX, SUPT16H, SUPT5H, SUPT6H, SURF4, SUSD2, SUSD3, SV2B, SVEP1,
SVIL, SYNC, SYNE1, SYNE2, SYNPO2L, SYNRG, SYT15, SYT16, SYT17, SYTL1, SYTL2, SYVN1, SZT2, TAB2, TACC1, TACC2, TACR1, TAF2, TAF3, TAF6L, TAF7L, TANC1, TANC2, TANGO6, TAOK2,
TAP2, TARBP1, TARS3, TAS2R3, TASP1, TATDN2, TBC1D10B, TBC1D10C, TBC1D16, TBC1D17, TBC1D2, TBC1D22B, TBC1D23, TBC1D9B, TBCC, TBCD, TBCE, TBK1, TBL1X, TBL3, TBX2, TBX21, TBX3, TCEAL2, TCEAL4,
TCERG1L, TCF19, TCF3, TCF7, TCF7L1, TCF7L2, TDP1, TDRD12, TDRD9, TEAD1, TECPR2, TECTA, TEK, TENM1, TENT4A, TESPA1, TEX11, TEX2, TEX264, TG, TGFB3, TGFBR1, TGM1, TH, THAP6,
THEM5, THG1L, THNSL2, THOC1, THOP1, THRAP3, THSD1, THSD7A, THUMPD3, TIAM1, TICAM2, TIGD2, TIGD3, TIMD4, TIMP1, TIMP3, TINAG, TIPARP, TLE6, TLL2, TLN2, TLR7, TM7SF3, TM9SF3, TMBIM4,
TMC4, TMC5, TMCC1, TMEM119, TMEM132B, TMEM132D, TMEM145, TMEM150B, TMEM169, TMEM171, TMEM175, TMEM178A, TMEM208, TMEM232, TMEM255B, TMEM39A, TMEM63B, TMEM63C, TMEM64, TMEM86B, TMEM94, TMF1, TMPRSS15, TMPRSS4, TMPRSS9,
TMTC3, TMUB1, TMX4, TNC, TNFAIP1, TNFRSF11B, TNFRSF8, TNFRSF9, TNIK, TNIP3, TNNT1, TNNT2, TNPO2, TNR, TNRC6A, TNRC6C, TNS2, TNS3, TNXB, TOGARAM1, TOGARAM2, TOLLIP, TOM1L1, TOP2B, TOP3B,
TP53, TP53BP1, TP53RK, TP73, TPCN2, TPD52L2, TPP1, TPST2, TPTE2, TRABD, TRADD, TRAF3, TRAF4, TRAPPC10, TRAPPC8, TRDN, TREM2, TREML2, TRHDE, TRIM13, TRIM26, TRIM29, TRIM36, TRIM41, TRIM49C,
TRIM56, TRIM6, TRIM64B, TRIM67, TRIM9, TRIOBP, TRMT10C, TRMT44, TRMU, TROAP, TRPA1, TRPM4, TRPM5, TRPM6, TRPS1, TRPV6, TRRAP, TRUB1, TSC22D2, TSEN34, TSG101, TSGA10, TSHR, TSHZ1, TSKS,
TSN, TSNAX, TSPAN10, TSPAN13, TSPAN4, TSPAN5, TSPAN7, TSPOAP1, TSPYL1, TSPYL4, TSSK2, TSTD2, TTBK1, TTC12, TTC16, TTC21A, TTC21B, TTC3, TTC39B, TTC6, TTF1, TTLL3, TTLL7, TTLL8, TTN,
TUBAL3, TUBB7P, TULP2, TULP4, TUT1, TUT4, TWF2, TXLNB, TXNDC11, TXNDC2, TXNDC5, TXNRD1, TYK2, TYW1, U2SURP, UAP1L1, UBA7, UBAP2, UBE2D2, UBE2L6, UBE2O, UBE2SP2, UBE2T, UBE2V1, UBE3D,
UBL7, UBR3, UBR4, UBR5, UBXN4, UCHL1, UCMA, UFSP2, UGP2, UGT1A3, UGT1A5, UGT2A1, UIMC1, ULK2, ULK4, UNC13C, UNC5A, UNC5D, UNC79, UNC80, UPB1, UPK3A, URB1, UROS, USF3,
USH2A, USP12, USP16, USP19, USP2, USP31, USP33, USP34, USP37, USP38, USP4, USP40, USP41P, USP48, USP49, USP5, USP6, UTP20, UTP25, UTRN, VANGL2, VARS1, VASP, VAV2, VCAM1,
VCAN, VCL, VCPIP1, VDAC2, VDAC3, VEPH1, VGF, VGLL4, VMO1, VPS13C, VPS37B, VPS53, VRK2, VRK3, VWA8, VWCE, VWF, WAPL, WAS, WASF3, WASHC2A, WASL, WBP1, WBP4, WDFY3,
WDFY4, WDR11, WDR18, WDR24, WDR33, WDR37, WDR45, WDR6, WDR62, WDR76, WDR81, WDR90, WDR91, WEE2, WFDC5, WFS1, WHR1, WHRN, WIPF3, WIPI1, WIPI2, WNK2, WNK4, WNT10A, WNT16,
WNT2B, WNT8A, WRN, WTIP, WWC1, WWC2, WWC3, WWOX, WWP1, WWP2, XDH, XIRP2, XKR5, XKR6, XKRX, XPNPEP1, XPNPEP3, XPO7, XRN2, XRRA1, XXYLT1, XYLT1, XYLT2, YBX1, YJU2,
YPEL3, YWHAE, YY2, ZAP70, ZBTB26, ZBTB35, ZBTB7C, ZBTB8A, ZC2HC1A, ZC3H13, ZC3H15, ZC3H4, ZC3H7B, ZC3H8, ZCCHC24, ZDHHC13, ZDHHC21, ZDHHC24, ZDHHC4, ZFAT, ZFHX4, ZFP14, ZFP28, ZFP36, ZFP36L2,
ZFP64, ZFYVE26, ZFYVE9, ZHX1, ZHX3, ZIC3, ZIC4, ZIK1, ZKSCAN2, ZKSCAN5, ZMAT3, ZMYM1, ZMYND8, ZNF117, ZNF124, ZNF135, ZNF136, ZNF138, ZNF180, ZNF195, ZNF223, ZNF224, ZNF257, ZNF280A, ZNF292,
ZNF304, ZNF311, ZNF326, ZNF343, ZNF37A, ZNF383, ZNF417, ZNF418, ZNF423, ZNF425, ZNF431, ZNF432, ZNF440, ZNF441, ZNF467, ZNF48, ZNF491, ZNF496, ZNF514, ZNF519, ZNF532, ZNF540, ZNF547, ZNF548, ZNF554,
ZNF560, ZNF563, ZNF569, ZNF587, ZNF587B, ZNF592, ZNF600, ZNF607, ZNF611, ZNF616, ZNF618, ZNF619, ZNF629, ZNF638, ZNF646, ZNF66, ZNF671, ZNF676, ZNF681, ZNF683, ZNF687, ZNF71, ZNF724, ZNF782, ZNF788P,
ZNF8, ZNF808, ZNF821, ZNF831, ZNF835, ZNF836, ZNF846, ZNF850, ZNF878, ZNF98, ZNG1A, ZNG1C, ZNRF3, ZRANB3, ZSCAN10, ZSCAN18, ZSCAN5C, ZSWIM5, ZYG11B, ZZZ3
